Organism: Homo sapiens
Source: Harmonizome dataset Pathway Commons Protein-Protein Interactions
Set type: interacting protein
Association: protein-protein associations from low-throughput or high-throughput protein-protein interaction data
Measurement: association by data aggregation

Genes (471):
ABI1 ABR ACAP2 ACSF2 ADRM1 AGK ANAPC7 ANKFY1 ANXA6 ANXA9 AP1S1 AP2A1 AP2A2 AP2B1 AP2M1 AP3B1 AP3D1 AP3M1 AP3S1 APPL2 ARAF ARAP3 ARCN1 ARF6 ARFGEF1
ARFGEF2 ARFRP1 ARHGAP1 ARHGAP17 ARHGAP18 ARHGAP8 ARHGEF1 ARHGEF10L ARHGEF2 ARHGEF26 ARL15 ARL2 ARL5A ARL6IP1 ARL8B ATG3 ATP6V0C ATP6V1A ATP6V1B2 ATP6V1C2 ATP6V1D ATP6V1E1 ATP6V1H ATR BAIAP2
BCAP31 BIN1 BLOC1S1 BLOC1S2 BLOC1S4 BNIP1 CAB39 CALM1 CALR CASK CDC23 CDC42 CDC42BPB CDC42BPG CDC42SE2 CDIPT CDK1 CDK11A CDK5 CHEK1 CHMP6 CHP1 CIB1 CISD2 CKAP5
CLASP2 CLCN7 CLN5 CLPB CLTA COG3 COG4 COG5 COPB1 COPB2 COPE COPZ1 CPLX1 CSNK1D CSNK2A2 CTSA CUX1 DCTN2 DGKQ DIAPH1 DNM1L DOCK1 DOCK5 DOP1B DTNBP1
DUSP3 DYNC1I2 DYNC1LI1 DYNC1LI2 DYNLL1 DYNLRB1 ECSIT EGFR EHD1 EHD4 ELAVL1 ELMO3 EPB41L2 EPB41L5 EPHB2 ERBB3 ERBIN ERGIC1 ERGIC2 ERLIN2 EXOC1 EXOC2 EXOC3 EXOC4 EXOC5
EXOC6 EXOC7 EXOC8 EXPH5 FERMT1 FGD3 FGD4 FIG4 FLII FNBP1L GADD45GIP1 GALC GAPVD1 GBA1 GBF1 GDI2 GM2A GNA11 GNAQ GOLGA7 GOLIM4 GOLPH3 GOLPH3L GOLT1B GOPC
GOSR1 GOSR2 GPRC5A GRTP1 GSK3B GTPBP1 HAUS1 HAUS3 HAX1 HGS HIP1 HIP1R HLA-B HOOK1 HOOK2 HTT ILK IRF9 IST1 ITPK1 JAK1 KHDRBS1 KIF11 KIF5B KLC1
KLC2 KLC4 KNTC1 L3HYPDH LAMP1 LAMP2 LAMTOR3 LANCL1 LEMD3 LIN7C LRBA LSG1 LYN MAD2L1 MAP1S MAP2K2 MAP2K3 MAP2K4 MAPK1 MAPK13 MAPK14 MAPK3 MAPK8 MAPKAPK2 MCM2
MOB1B MON2 MOSPD2 MTOR MVB12A MVP MYO6 MYOF NAAA NAGLU NAPA NAPG NCAPG NCSTN NEDD1 NEDD8 NEK6 NEK9 NEU1 NF1 NF2 NIBAN2 NKIRAS2 NRAS NSF
NUDC OSBP OSBPL11 OSBPL3 OSBPL8 OXSR1 PACSIN2 PCTP PCYOX1 PDCD4 PDS5A PDS5B PDZD8 PGAM5 PHLDA2 PHLDA3 PICK1 PIK3R1 PIK3R4 PITPNA PITPNM1 PLA2G4A PLEK2 PLEKHA1 PLEKHF2
PLIN3 PMF1 PPM1B PPP1CA PPP2R1B PPP2R2A PPT1 PRKAA1 PRKAB1 PRKAG1 PRKAR2A PRKDC PSAP PSEN1 PTK2 PTK2B PTP4A1 PTPN1 PTPN6 PTPN9 RAB13 RAB18 RAB1A RAB1B RAB20
RAB21 RAB25 RAB2A RAB35 RAB3GAP2 RAB43 RAB5A RAB5B RAB7A RAB8A RAB9A RABL2A RAC1 RALA RALB RANBP1 RANGAP1 RAP1A RAP1GDS1 RAP2B RB1 RBX1 REPS1 RHEB RHOA
RHOF RHOG RHOT1 RHOT2 RIC8A RIN1 RINT1 RMND1 ROCK1 RPS6KA1 RPS6KA3 RPS6KA4 RPS6KA5 RRAS RRAS2 RSU1 RUFY1 SACM1L SCAMP1 SCAMP2 SCAMP3 SCAMP4 SCARB2 SCFD2 SCYL1
SDF4 SEC22B SEC31A SEC61A1 SEC61B SEC61G SEL1L SELENBP1 SEPTIN10 SEPTIN11 SEPTIN2 SEPTIN7 SEPTIN8 SEPTIN9 SFT2D2 SGK3 SH2D3A SH3BP1 SH3GL2 SH3GLB1 SH3GLB2 SHD SIGMAR1 SKP1 SLC30A9
SMAD2 SMAD4 SMC1A SMC3 SMC4 SNAP23 SNAP29 SNAPIN SNF8 SNTB2 SNX1 SNX12 SNX13 SNX14 SNX15 SNX17 SNX2 SNX27 SNX3 SNX4 SNX5 SNX6 SNX7 SNX8 SNX9
SPC25 STAM STARD7 STAT1 STAT3 STAT5A STAT5B STAT6 STEAP3 STK38 STK39 STOML2 STX12 STX17 STX18 STX3 STX4 STX5 STX7 STXBP2 STXBP3 SUMO1 SYK SYNJ2BP TAGLN2
TAOK1 TAOK3 TAP1 TAP2 TBC1D1 TBC1D10B TBC1D15 TBC1D17 TBC1D4 TBC1D9B TELO2 TGFBRAP1 TJP2 TLN1 TM9SF1 TMED1 TNFAIP8 TNK1 TRAPPC3 TRAPPC4 TRAPPC5 TRIM28 TSC1 TSG101 TTC19
TTI1 TUBGCP2 TXLNA TXNL4A UBQLN1 UNC93B1 URGCP USE1 USO1 USP9X VAC14 VAMP3 VAPA VAPB VASP VPS11 VPS16 VPS18 VPS25 VPS26A VPS28 VPS29 VPS33A VPS33B VPS35
VPS36 VPS37B VPS39 VPS45 VPS51 VPS52 VRK1 VTA1 WASH2P WASHC4 WASHC5 WDFY3 WLS XPO4 XPO7 XPOT YIF1A YKT6 ZFPL1 ZW10 ZWILCH

Gene list: WDFY1
WD repeat and FYVE domain containing 1. The protein encoded by this gene is a phosphatidylinositol 3-phosphate binding protein, which contains a FYVE zinc finger domain and multiple WD-40 repeat domains. When exogenously expressed, it localizes to early endosomes. Mutagenesis analysis demonstrates that this endosomal localization is mediated by the FYVE domain. [provided by RefSeq, Jan 2015] (NCBI Entrez Gene Database, 57590)
Link: http://www.ncbi.nlm.nih.gov/gene/57590
